Set: Abnormal Body Temperature Homeostasis MP:0001777
Species: Mus musculus
Database: Enrichr library MGI Mammalian Phenotype Level 4 2024
Set type: genes associated with a phenotype
Resource: http://www.informatics.jax.org/

Genes (27):
- Abhd6 (abhydrolase domain containing 6)
- Ache (acetylcholinesterase)
- Acss1 (acyl-CoA synthetase short-chain family member 1)
- Adk (adenosine kinase)
- Adora1 (adenosine A1 receptor)
- Apba2 (amyloid beta precursor protein binding family A member 2)
- Arrb2 (arrestin, beta 2)
- Cckar (cholecystokinin A receptor)
- Cidea (cell death-inducing DNA fragmentation factor, alpha subunit-like effector A)
- Gabbr1 (gamma-aminobutyric acid type B receptor subunit 1)
- Hadh (hydroxyacyl-Coenzyme A dehydrogenase)
- Hint2 (histidine triad nucleotide binding protein 2)
- Htr7 (5-hydroxytryptamine (serotonin) receptor 7)
- Il1rn (interleukin 1 receptor antagonist)
- Mefv (Mediterranean fever)
- Mep1a (meprin 1 alpha)
- Nmbr (neuromedin B receptor)
- Ntsr1 (neurotensin receptor 1)
- Otc (ornithine transcarbamylase)
- Pou4f3 (POU domain, class 4, transcription factor 3)
- Prf1 (perforin 1 (pore forming protein))
- Prnp (prion protein)
- Ptger3 (prostaglandin E receptor 3 (subtype EP3))
- Ryr1 (ryanodine receptor 1, skeletal muscle)
- Slc6a4 (solute carrier family 6 (neurotransmitter transporter, serotonin), member 4)
- Tacr1 (tachykinin receptor 1)
- Ucp1 (uncoupling protein 1 (mitochondrial, proton carrier))
